489 min post first-cleavage Ce
Caenorhabditis elegans, WormBase development annotations

The time period encompassing the 489th minute post first cleavage at 20 Centigrade with respect to Sulston's lineage tree.

Identifier: WBls:0000600
Parent terms: is a occurrent; is a C. elegans life stage occurring during 2-fold embryo; part of 2-fold embryo Ce

Genes expressed at this stage: WBPaper00040986 (56):
elt-1, nhr-23, cep-1, lin-39, ceh-6, R144.3, lin-26, ceh-21, nhr-171, sdz-28, tbx-8, mab-5, dsl-1, elt-6, cnd-1, gadr-1, saeg-2, F21D5.9, nhr-68, C50F7.5, nfyb-1, madf-10, sup-37, egl-27, die-1,
ceh-16, ceh-43, moe-3, rad-54.L2, ceh-41, myrf-2, pal-1, glp-1, ttx-3, nhr-25, pha-4, lsy-27, ama-1, fkh-4, pgp-3, mnm-2, unc-130, ges-1, rbm-26, eor-1, alr-1, egl-5, nhr-69, nhr-49, zip-8,
C25D7.10, dhhc-10, tps-2, attf-4, swsn-7, cdc-5L
